Compound: PD179456
Species: Homo sapiens
Database: Probes & Drugs

Targets (10):
- ADRA1A (adrenoceptor alpha 1A): biochemical pActivity 4.38
- ADRA1B (adrenoceptor alpha 1B): biochemical pActivity 4.38
- ADRA1D (adrenoceptor alpha 1D): biochemical pActivity 4.38
- ADRA2A (adrenoceptor alpha 2A): biochemical pActivity 8.13
- ADRA2B (adrenoceptor alpha 2B): biochemical pActivity 8.13
- ADRA2C (adrenoceptor alpha 2C): biochemical pActivity 8.13
- ADRB1 (adrenoceptor beta 1): biochemical pActivity 4.39
- ADRB2 (adrenoceptor beta 2): biochemical pActivity 4.3
- DRD1 (dopamine receptor D1): biochemical pActivity 6.31
- DRD2 (dopamine receptor D2): biochemical pActivity 5.44
